# phospholipase C-activating adrenergic receptor signaling pathway

Organism: Bos taurus
Source: Gene Ontology annotations
Aspect: biological process
Evidence codes: IEA electronic annotation

A phospholipase C-activating receptor G protein-coupled receptor signaling pathway initiated by ligand binding to an adrenergic receptor on the surface of a target cell, and ending with the regulation of a downstream cellular process, e.g. transcription.

Genes annotated directly (1):
- ADRA2A (adrenoceptor alpha 2A): involved in, IEA

Identifier: GO:0071882
Parent terms: is a phospholipase C-activating G protein-coupled receptor signaling pathway; is a adrenergic receptor signaling pathway
